# EML4 and NUDC in mitotic spindle formation

Organism: Homo sapiens
Source: Harmonizome dataset Reactome Pathways 2024
Set type: pathway
Association: protein-pathway associations from curated pathways
Measurement: association by literature curation

Genes (116):
- AHCTF1 (AT-hook containing transcription factor 1)
- AURKB (aurora kinase B)
- B9D2 (B9 domain containing 2)
- BIRC5 (baculoviral IAP repeat containing 5)
- BUB1 (BUB1 mitotic checkpoint serine/threonine kinase)
- BUB1B (BUB1 mitotic checkpoint serine/threonine kinase B)
- BUB3 (BUB3 mitotic checkpoint protein)
- CDC20 (cell division cycle 20)
- CDCA8 (cell division cycle associated 8)
- CENPA (centromere protein A)
- CENPC (centromere protein C)
- CENPE (centromere protein E)
- CENPF (centromere protein F)
- CENPH (centromere protein H)
- CENPI (centromere protein I)
- CENPK (centromere protein K)
- CENPL (centromere protein L)
- CENPM (centromere protein M)
- CENPN (centromere protein N)
- CENPO (centromere protein O)
- CENPP (centromere protein P)
- CENPQ (centromere protein Q)
- CENPS-CORT (CENPS-CORT readthrough)
- CENPT (centromere protein T)
- CENPU (centromere protein U)
- CKAP5 (cytoskeleton associated protein 5)
- CLASP1 (cytoplasmic linker associated protein 1)
- CLASP2 (cytoplasmic linker associated protein 2)
- CLIP1 (CAP-Gly domain containing linker protein 1)
- DSN1 (DSN1 component of MIS12 kinetochore complex)
- DYNC1H1 (dynein cytoplasmic 1 heavy chain 1)
- DYNC1I1 (dynein cytoplasmic 1 intermediate chain 1)
- DYNC1I2 (dynein cytoplasmic 1 intermediate chain 2)
- DYNC1LI1 (dynein cytoplasmic 1 light intermediate chain 1)
- DYNC1LI2 (dynein cytoplasmic 1 light intermediate chain 2)
- DYNLL1 (dynein light chain LC8-type 1)
- DYNLL2 (dynein light chain LC8-type 2)
- EML4 (EMAP like 4)
- ERCC6L (ERCC excision repair 6 like DNA helicase)
- INCENP (inner centromere protein)
- ITGB3BP (integrin subunit beta 3 binding protein)
- KIF18A (kinesin family member 18A)
- KIF2A (kinesin family member 2A)
- KIF2B (kinesin family member 2B)
- KIF2C (kinesin family member 2C)
- KNL1 (kinetochore scaffold 1)
- KNTC1 (kinetochore associated 1)
- MAD1L1 (mitotic arrest deficient 1 like 1)
- MAD2L1 (mitotic arrest deficient 2 like 1)
- MAPRE1 (microtubule associated protein RP/EB family member 1)
- MIS12 (MIS12 kinetochore complex component)
- NDC80 (NDC80 kinetochore complex component)
- NDE1 (nudE neurodevelopment protein 1)
- NDEL1 (nudE neurodevelopment protein 1 like 1)
- NEK6 (NIMA related kinase 6)
- NEK7 (NIMA related kinase 7)
- NEK9 (NIMA related kinase 9)
- NSL1 (NSL1 component of MIS12 kinetochore complex)
- NUDC (nuclear distribution C, dynein complex regulator)
- NUF2 (NUF2 component of NDC80 kinetochore complex)
- NUP107 (nucleoporin 107)
- NUP133 (nucleoporin 133)
- NUP160 (nucleoporin 160)
- NUP37 (nucleoporin 37)
- NUP43 (nucleoporin 43)
- NUP85 (nucleoporin 85)
- NUP98 (nucleoporin 98 and 96 precursor)
- PAFAH1B1 (platelet activating factor acetylhydrolase 1b regulatory subunit 1)
- PLK1 (polo like kinase 1)
- PMF1 (polyamine modulated factor 1)
- PPP1CC (protein phosphatase 1 catalytic subunit gamma)
- PPP2CA (protein phosphatase 2 catalytic subunit alpha)
- PPP2CB (protein phosphatase 2 catalytic subunit beta)
- PPP2R1A (protein phosphatase 2 scaffold subunit Aalpha)
- PPP2R1B (protein phosphatase 2 scaffold subunit Abeta)
- PPP2R5A (protein phosphatase 2 regulatory subunit B'alpha)
- PPP2R5B (protein phosphatase 2 regulatory subunit B'beta)
- PPP2R5C (protein phosphatase 2 regulatory subunit B'gamma)
- PPP2R5D (protein phosphatase 2 regulatory subunit B'delta)
- PPP2R5E (protein phosphatase 2 regulatory subunit B'epsilon)
- RANBP2 (RAN binding protein 2)
- RANGAP1 (Ran GTPase activating protein 1)
- RCC2 (regulator of chromosome condensation 2)
- RPS27 (ribosomal protein S27)
- SEC13 (SEC13 homolog, nuclear pore and COPII component)
- SEH1L (SEH1 like nucleoporin)
- SGO1 (shugoshin 1)
- SGO2 (shugoshin 2)
- SKA1 (spindle and kinetochore associated complex subunit 1)
- SKA2 (spindle and kinetochore associated complex subunit 2)
- SPC24 (SPC24 component of NDC80 kinetochore complex)
- SPC25 (SPC25 component of NDC80 kinetochore complex)
- SPDL1 (spindle apparatus coiled-coil protein 1)
- TAOK1 (TAO kinase 1)
- TUBA1A (tubulin alpha 1a)
- TUBA1B (tubulin alpha 1b)
- TUBA1C (tubulin alpha 1c)
- TUBA3C (tubulin alpha 3c)
- TUBA3E (tubulin alpha 3e)
- TUBA4A (tubulin alpha 4a)
- TUBA4B (tubulin alpha 4b)
- TUBA8 (tubulin alpha 8)
- TUBAL3 (tubulin alpha like 3)
- TUBB1 (tubulin beta 1 class VI)
- TUBB2A (tubulin beta 2A class IIa)
- TUBB2B (tubulin beta 2B class IIb)
- TUBB3 (tubulin beta 3 class III)
- TUBB4A (tubulin beta 4A class IVa)
- TUBB4B (tubulin beta 4B class IVb)
- TUBB6 (tubulin beta 6 class V)
- TUBB8 (tubulin beta 8 class VIII)
- TUBB8B (tubulin beta 8B)
- XPO1 (exportin 1)
- ZW10 (zw10 kinetochore protein)
- ZWILCH (zwilch kinetochore protein)
- ZWINT (ZW10 interacting kinetochore protein)

Link: https://reactome.org/PathwayBrowser/#/R-HSA-9648025
